# pcc

Organism: Homo sapiens
Source: Harmonizome dataset GeneRIF Biological Term Annotations
Set type: biological term
Association: gene-biological term associations from literature-supported statements describing functions of genes
Measurement: association by literature curation

A benign or malignant neuroendocrine neoplasm of the sympathetic nervous system that secretes catecholamines. It arises from the chromaffin cells of the adrenal medulla. Clinical presentation includes headaches, palpitations, chest and abdominal pain, hypertension, fever, and tremor. Microscopically, a characteristic nesting (zellballen) growth pattern is usually seen. Other growth patterns including trabecular pattern may also be present. (Experimental Factor Ontology, EFO_0000239)

Genes (3):
SLC6A4, SNAI1, TWIST1
